snRNA modification
Dictyostelium discoideum, Gene Ontology annotations

The covalent alteration of one or more nucleotides within snRNA, resulting in a change in the properties of the snRNA.

Identifier: GO:0040031
Parent terms: is a RNA modification; is a snRNA processing
Child terms with annotated genes: snRNA pseudouridine synthesis (3)
Aspect: biological process
Evidence codes: IBA biological aspect of ancestor

Genes annotated directly (1):
- DDB_G0267954 (hypothetical protein): involved in, IBA

Further genes annotated to more specific terms (3):
- nola3 (H/ACA RNP complex subunit 3)
- nola2 (H/ACA RNP complex subunit 2)
- nola4 (DKCLD domain-containing protein)
